GO term: guanine/thymine mispair binding
Species: Sus scrofa
Database: Gene Ontology annotations
Description: Binding to a double-stranded DNA region containing a G/T mispair.
Identifier: GO:0032137
Synonyms: G/T mispair binding; T/G mispair binding; thymine/guanine mispair binding
Parent terms: is a mismatched DNA binding
Aspect: molecular function
Evidence codes: IEA electronic annotation

Genes annotated directly (2):
- MSH2 (mutS homolog 2): contributes to, IEA
- MSH6 (mutS homolog 6): contributes to, IEA
